Set: Somnolence
Species: Homo sapiens
Database: Harmonizome dataset DisGeNET Gene-Phenotype Associations
Link: https://www.disgenet.org/browser/0/1/0/C2830004
Set type: phenotype
Association: gene-phenotype associations curated from genetic association studies
Measurement: genetic association by data aggregation from genome-wide association and other genetic association studies

Genes (84):
ABCB1, ABCB6, ABCC8, AGRN, AK9, APOE, ATP1A2, B2M, BAG3, BDNF, CACNA1A, CD200R1, CHAD, CHRNA1, CHRNB1, CHRND, CHRNE, CLOCK, COL13A1, COMT, CPAP, CRP, CXCL10, CYBA, CYBB,
DOK7, DRD2, DRD4, F2, F3, FBP1, GPT, HCRT, HCRTR2, HLA-DQA1, HLA-DQB1, HLA-DRB1, HNF1A, HNF4A, IL6, KCNJ11, KIF1A, LRP4, LRRK2, LTBP3, MAOA, MAP6, MOCOS, MUSK, MYH6,
NAGS, NANS, NCF2, NCOA6, NPS, NPSR1, OPRM1, OTC, PDE4D, PER2, PER3, PRL, PSG5, PTS, RAPSN, REM1, SCN4A, SLC13A3, SLC19A3, SLC25A13, SLC6A3, SMCP, SPR, THRA, TNF,
TPO, TSPAN31, TST, UCP2, WAS, ZC4H2, ZDHHC2, ZFPM1, ZNHIT3
